Gene set: Ribulose bisphosphate carboxylase complex
Species: Homo sapiens
Database: Enrichr library Jensen COMPARTMENTS
Set type: proteins located in a subcellular compartment
Resource: http://compartments.jensenlab.org/

Genes (94):
- 18S
- AAAS (aladin WD repeat nucleoporin)
- ADAM8 (ADAM metallopeptidase domain 8)
- ADAMTS2 (ADAM metallopeptidase with thrombospondin type 1 motif 2)
- ATP5F1E (ATP synthase F1 subunit epsilon)
- BCAT1 (branched chain amino acid transaminase 1)
- BFSP2 (beaded filament structural protein 2)
- CA1 (carbonic anhydrase 1)
- CA2 (carbonic anhydrase 2)
- CA3 (carbonic anhydrase 3)
- CA5A (carbonic anhydrase 5A)
- CA6 (carbonic anhydrase 6)
- CA7 (carbonic anhydrase 7)
- CALM2 (calmodulin 2)
- CFC1 (cryptic, EGF-CFC family member 1)
- CHCHD7 (coiled-coil-helix-coiled-coil-helix domain containing 7)
- CLPB (ClpB family mitochondrial disaggregase)
- CLPP (caseinolytic mitochondrial matrix peptidase proteolytic subunit)
- CRYGD (crystallin gamma D)
- CRYZ (crystallin zeta)
- CTPS1 (CTP synthase 1)
- DECR1 (2,4-dienoyl-CoA reductase 1)
- DMRTA1 (DMRT like family A1)
- EDNRA (endothelin receptor type A)
- EGFLAM (EGF like, fibronectin type III and laminin G domains)
- FAAH (fatty acid amide hydrolase)
- FBP1 (fructose-bisphosphatase 1)
- FBP2 (fructose-bisphosphatase 2)
- FDX1 (ferredoxin 1)
- FDXR (ferredoxin reductase)
- FIG4 (FIG4 phosphoinositide 5-phosphatase)
- FPGT-TNNI3K (FPGT-TNNI3K readthrough)
- GABARAPL1 (GABA type A receptor associated protein like 1)
- GABARAPL2 (GABA type A receptor associated protein like 2)
- GAPDH (glyceraldehyde-3-phosphate dehydrogenase)
- GRPEL1 (GrpE like 1, mitochondrial)
- GZMK (granzyme K)
- HSPA14 (heat shock protein family A (Hsp70) member 14)
- HSPD1 (heat shock protein family D (Hsp60) member 1)
- HSPE1 (heat shock protein family E (Hsp10) member 1)
- INSM1 (INSM transcriptional repressor 1)
- KDELR1 (KDEL endoplasmic reticulum protein retention receptor 1)
- LMOD1 (leiomodin 1)
- LSM4 (LSM4 homolog, U6 small nuclear RNA and mRNA degradation associated)
- MATK (megakaryocyte-associated tyrosine kinase)
- MDH1 (malate dehydrogenase 1)
- ME1 (malic enzyme 1)
- ME2 (malic enzyme 2)
- ME3 (malic enzyme 3)
- MGAM (maltase-glucoamylase)
- MPG (N-methylpurine DNA glycosylase)
- MT-CO1 (mitochondrially encoded cytochrome c oxidase I)
- MT-CYB (mitochondrially encoded cytochrome b)
- MT-TE (mitochondrially encoded tRNA glutamic acid)
- MT-TF (mitochondrially encoded tRNA phenylalanine)
- MT-TG (mitochondrially encoded tRNA glycine)
- MT-TM (mitochondrially encoded tRNA methionine)
- MT-TT (mitochondrially encoded tRNA threonine)
- MT-TW (mitochondrially encoded tRNA tryptophan)
- MYBPH (myosin binding protein H)
- NIFK (nucleolar protein interacting with the FHA domain of MKI67)
- OPN1LW (opsin 1, long wave sensitive)
- PCBD1 (pterin-4 alpha-carbinolamine dehydratase 1)
- PCK1 (phosphoenolpyruvate carboxykinase 1)
- PCK2 (phosphoenolpyruvate carboxykinase 2, mitochondrial)
- PGM1 (phosphoglucomutase 1)
- PGM3 (phosphoglucomutase 3)
- PLEKHG4 (pleckstrin homology and RhoGEF domain containing G4)
- POLA1 (DNA polymerase alpha 1, catalytic subunit)
- PTCHD3 (patched domain containing 3 (gene/pseudogene))
- PTPRN (protein tyrosine phosphatase receptor type N)
- RPL27 (ribosomal protein L27)
- RPL36 (ribosomal protein L36)
- RPS16 (ribosomal protein S16)
- SAMHD1 (SAM and HD domain containing deoxynucleoside triphosphate triphosphohydrolase 1)
- SERPINB3 (serpin family B member 3)
- SF1 (splicing factor 1)
- SLC22A4 (solute carrier family 22 member 4)
- SLC26A2 (solute carrier family 26 member 2)
- SNRPB (small nuclear ribonucleoprotein polypeptides B and B1)
- SPX (spexin hormone)
- ST8SIA4 (ST8 alpha-N-acetyl-neuraminide alpha-2,8-sialyltransferase 4)
- TALDO1 (transaldolase 1)
- TCP1 (t-complex 1)
- TGM1 (transglutaminase 1)
- TGM3 (transglutaminase 3)
- TGM4 (transglutaminase 4)
- TMEM37 (transmembrane protein 37)
- TPI1 (triosephosphate isomerase 1)
- TRIM31 (tripartite motif containing 31)
- TYRP1 (tyrosinase related protein 1)
- VRK1 (VRK serine/threonine kinase 1)
- WDTC1 (WD and tetratricopeptide repeats 1)
- YME1L1 (YME1 like 1 ATPase)
